Transcription factor: ZBTB3 (zinc finger and BTB domain containing 3)
Species: Homo sapiens
Database: ChEA3 tissue library, retina
Content: genes co-expressed with the factor in samples of this tissue

Co-expressed genes (300):
RP11-597G23.1, RASGRP4, BSND, DBIL5P2, OR8S1, PRB1, MTCO1P6, KRT18P59, ENSAP3, OR7E1P, RP11-355I22.8, ANP32CP, USP17L6P, RP11-575G13.3, KCTD9P3, CTD-2302A16.2, RP11-417J1.3, MTND5P41, HSD3B2, HTR3C, RP11-375A20.1, CFAP53P1, HNRNPA3P16, MTND4P29, AC114783.1,
IRF5P1, OR2T1, RP11-1396O13.14, OR8B4, FANCD2OS, MTND6P8, MTATP6P18, AC103563.2, RP11-38O23.4, OR6C69P, RP11-846F4.14, MTND1P31, MTCO1P35, CYP4A27P, MTND4P18, LYZL2, KCNK18, RPS3AP50, AIRE, RP11-531F16.3, CXorf65, MMP8, AC114814.2, CCR3, SPAAR,
RP11-321E2.2, MTCO1P23, RP11-609L3.2, HNRNPH1P1, TVP23CP1, UTS2, CR2, CXCR2, LGALS17A, IGKV3D-25, MTND4P9, TUBB4BP4, SNRPD2P2, PRORY, MAP3K19, TSPY12P, OR8G2P, GOLGA8DP, JCHAINP1, CD3D, DEFB127, OR9I1, RP11-549A6.1, ZSCAN5C, NLRP5,
RP11-512G4.1, NXPE4, RP11-618I10.2, AKR1C7P, MTCYBP20, SHCBP1L, RP11-925D8.3, ASS1P4, CSF3R, GSTA3, HNRNPA3P15, ATP8B5P, MTCYBP1, MTCO3P41, HTR5BP, DEFA9P, GOLGA8UP, RP11-728L1.1, RUFY4, RP11-104H15.12, RP11-572H4.1, RP11-404E12.1, MTND2P17, ALG3P1, SLC22A24,
MTND6P24, OR10J4, RP5-1033H2.1, MTND6P9, ABCG8, EEF1GP4, TRAV14DV4, RP1-130G2.1, CTD-2218K11.3, RP11-148O7.2, GLUD1P4, OR1D5, FMO6P, KRT90P, AHCYP7, OR9S24P, RP11-294C11.10, TPM3P2, LY9, RP11-567M21.3, HNRNPA1P76, TRAV27, DCAF4L2, RP11-561N12.2, CCDC175,
PRSS3P1, MCHR2, OR56B2, MTCYBP19, MTND5P18, OR8U3, IGKV3OR22-2, MTND5P15, UBTFL8, AC090960.1, LRRC4, USP9YP3, CAPN8, CLNK, RP11-231P20.2, OR4D10, CPO, IL9RP2, AC008834.2, OR4M1, AC090955.5, PGC, RP11-362B23.1, NLRP13, RP1-272E8.2,
TRBV15, CYP2G2P, MAS1L, AC003958.6, RP11-529A4.16, UGT2B25P, CPN1, RP11-321E2.6, AL360294.1, RP11-74M13.6, RP11-515C16.7, TREML4, RP11-744K17.8, KRTAP25-1, NUTF2P5, OR10AD1, MTCO3P35, IL40, RP11-692E14.1, CTBP2P1, LILRB2, OR6R1P, RP11-522B15.6, RANP9, PAX4,
TULP3P1, OR5K4, NDUFB4P11, RP11-360A9.3, AC008984.7, CLEC4M, RP11-68L18.2, CDC27P2, TMCC1P1, CLECL1, RPL30P6, KIR3DL2, BPIFA2, MTCO1P45, MTATP6P3, MROH3P, TXNP5, OR2AH1P, TOMM22P1, RP11-118E9.1, RP11-267C16.2, RP11-281O15.2, OR7E39P, SLC12A1, DNASE2B,
SPATA16, TRAV10, RPIAP1, CYP2C59P, ZNF683, OR8J2, MTND3P12, RP3-340H11.2, SLC25A53, HMGB3P3, RP11-74M13.5, RAB11AP2, OR7E41P, RP11-795A2.2, CATSPERG, FXNP1, ARL2BPP3, MTATP6P11, RP11-193H5.7, WFDC8, OR52A5, OR52N3P, RP5-879K22.1, GZMH, VEZF1P1,
RP11-356M17.1, OR2H4P, RP3-491M17.1, HNF1A, POU2F3, OR7E111P, RPL7L1P3, OR8H3, NDUFB9P3, RP11-187E13.3, OR5M12P, MKNK2P1, PRAMEF5, ADIPOR1P1, CENPUP1, OACYLP, RXFP2, DPRXP3, OR2L2, KRT18P57, OR6U2P, QTRT1P1, OR52I2, FCGR3B, TMC1,
RP11-368J21.3, CENPUP2, RP11-134E15.1, HMGB1P38, WBP1LP1, ARMC3, RP11-115A15.4, MTCO1P54, TRBV7-6, OR5AK1P, IFNL1, RP11-68D16.2, AP000351.4, KRTAP19-9P, SSX14P, ZNF861P, RP3-492P14.2, TRAV35, MTND4LP18, RP11-638D14.1, RP11-241N4.2, KRT84, OR7E87P, OR5BS1, RP11-618I10.1,
RP11-18B3.3, CTD-2057J6.1, RPL12P36, OR9G9, RP11-132J14.3, RP11-80F22.16, NXPE2P1, ACCSL, RP5-884C9.3, MS4A6E, REG4, SERPINA12, OR2T4, RP11-20E23.1, RP11-200A13.1, SPDYE21, AC018865.11, OR1I1, FDPSP4, RNASE11, RP11-294C11.7, GAPDHP52, OR5BA1P, TLR8, OR2J3
